# HMG20A

Organism: Homo sapiens
Source: Enrichr library BioPlex 2017
Set type: proteins that physically interact with the named protein or belong to its complex
Resource: http://bioplex.hms.harvard.edu/

Genes (25):
CEP83, DOK4, DTNA, FGF1, GSE1, H2BC1, HDAC1, HDAC2, HMG20B, HMMR, KDM1A, LLGL2, PAWR, PHF14, PHF21A, RCOR1, RCOR2, RCOR3, SFMBT1, SNAI1, SNTA1, SNTB1, SNTB2, TCF4, ZC4H2
